Relations of Homo sapiens RDH5 in curated interaction databases, through Pathway Commons

RDH5 interacts with DDI2 (IntAct/BioGRID) [PMID 26186194, 28514442, 33961781]; ELAVL1 (BioGRID) [PMID 19322201]; GNPNAT1 (IntAct/BioGRID) [PMID 28514442]; HERC3 (BioGRID) [PMID 26186194]; HNF4A (BIND) [PMID 14988562]; NME2P1 (IntAct/BioGRID) [PMID 26186194, 28514442, 33961781]; ORC4 (IntAct/BioGRID) [PMID 27107012]; RGR (HPRD) [PMID 11274198]; RLBP1 (BioGRID/HPRD) [PMID 12536149]; UBE2G1 (BioGRID) [PMID 26186194].